Organism: Bos taurus
Source: Gene Ontology annotations
Aspect: biological process
Evidence codes: IEA electronic annotation

Genes annotated directly (2):
- ATP9A (ATPase phospholipid transporting 9A): involved in, IEA
- VPS4B (vacuolar protein sorting 4 homolog B): involved in, IEA

GO term: negative regulation of exosomal secretion
Any process that stops, prevents or reduces the frequency, rate or extent of exosomal secretion.
Identifier: GO:1903542
Synonyms: down regulation of exosomal secretion; down regulation of exosomal secretory pathway; down regulation of extracellular vesicular exosome secretion; down regulation of secretion of exosome; down-regulation of exosomal secretion; down-regulation of exosomal secretory pathway
Parent terms: is a negative regulation of exocytosis; is a regulation of exosomal secretion
Regulates: negatively regulates exosomal secretion
